Relations of Homo sapiens POU4F2 in MSigDB transcription factor motif sets, through Pathway Commons

POU4F2 has its expression controlled by BPTF; CDX2; ELK1; FOXF2; FOXJ2; FOXO4; GATA1; GATA4; GATA6; GFI1; GTF3A; MECOM; MEF2A; MEIS1; MSX1; NRF1; ONECUT1; PAX4; POU2F1; REST; SREBF1; TCF3; ZEB1.